Organism: Homo sapiens
Source: Enrichr library InterPro Domains 2019
Set type: genes whose proteins contain a domain or belong to a family
Resource: https://www.ebi.ac.uk/interpro/

Genes (20):
ANHX, HOMEZ, IRX1, IRX2, IRX3, IRX4, IRX5, IRX6, MEIS1, MEIS2, MEIS3, MEIS3P1, MEIS3P2, MKX, PKNOX1, PKNOX2, TGIF1, TGIF2, TGIF2LX, TGIF2LY

Set: Homeobox KN domain
